DNAJC25 (Homo sapiens): relations recorded in curated interaction databases

DNAJC25 interacts with ABRAXAS2 (BioGRID) [PMID 33961781]; ACBD3 (BioGRID) [PMID 33957083]; ACBD5 (BioGRID) [PMID 33957083]; ACSL3 (BioGRID) [PMID 33957083]; ADCY9 (BioGRID) [PMID 33957083]; ADGRL2 (BioGRID) [PMID 33957083]; ALDH3A2 (BioGRID) [PMID 33957083]; ANKLE2 (BioGRID) [PMID 33957083]; ANO6 (BioGRID) [PMID 33957083]; APP (BioGRID) [PMID 33957083]; ARHGAP1 (BioGRID) [PMID 33957083]; ARL6IP5 (BioGRID) [PMID 33957083]; ATF6 (BioGRID) [PMID 33957083]; ATF6B (BioGRID) [PMID 33957083]; ATP13A1 (BioGRID) [PMID 33957083]; ATP6AP1 (BioGRID) [PMID 33957083]; ATP6AP2 (BioGRID) [PMID 33957083]; ATP6V0A1 (BioGRID) [PMID 33957083]; ATP6V0A2 (BioGRID) [PMID 33957083]; ATP6V1F (BioGRID) [PMID 33957083]; AUP1 (BioGRID) [PMID 33957083]; BABAM1 (BioGRID) [PMID 33961781]; BABAM2 (BioGRID) [PMID 33961781]; BCAP31 (BioGRID) [PMID 33957083]; BCLAF1 (BioGRID) [PMID 33957083].
DNAJC25 interacts with BLK (BioGRID) [PMID 33961781]; BNIP1 (BioGRID) [PMID 33957083]; BRCC3 (BioGRID) [PMID 33961781]; BRI3BP (BioGRID) [PMID 33957083]; C19orf25 (BioGRID) [PMID 33957083]; C1QBP (BioGRID) [PMID 33957083]; C1orf43 (BioGRID) [PMID 33957083]; C9orf72 (BioGRID) [PMID 33957083]; CAMLG (BioGRID) [PMID 33957083]; CANX (BioGRID) [PMID 33957083]; CCDC115 (BioGRID) [PMID 33957083]; CCDC47 (BioGRID) [PMID 33957083]; CCPG1 (BioGRID) [PMID 33957083]; CDK5RAP3 (BioGRID) [PMID 33957083]; CDKAL1 (BioGRID) [PMID 33957083]; CEMIP2 (BioGRID) [PMID 33961781]; CHMP7 (BioGRID) [PMID 33957083]; CHST10 (BioGRID) [PMID 33961781]; CISD2 (BioGRID) [PMID 33957083]; CKAP4 (BioGRID) [PMID 33957083]; CLCC1 (BioGRID) [PMID 33957083]; CMTM5 (BioGRID) [PMID 33961781]; COCH (BioGRID) [PMID 33957083]; CPD (BioGRID) [PMID 33957083]; CXCR4 (BioGRID) [PMID 33961781].
DNAJC25 interacts with CYP51A1 (BioGRID) [PMID 33957083]; DDOST (BioGRID) [PMID 33957083]; DDRGK1 (BioGRID) [PMID 33957083]; DDX21 (BioGRID) [PMID 33957083]; DDX54 (BioGRID) [PMID 33957083]; DEGS1 (BioGRID) [PMID 33957083]; DGKE (BioGRID) [PMID 33957083]; DHCR7 (BioGRID) [PMID 33957083]; DHRS13 (BioGRID) [PMID 33957083]; DHRS7 (BioGRID) [PMID 33957083]; DNAJC1 (BioGRID) [PMID 33957083]; DNAJC16 (BioGRID) [PMID 33957083]; DNMT1 (BioGRID) [PMID 33957083]; EIF2AK3 (BioGRID) [PMID 33957083]; ELOC (BioGRID) [PMID 33957083]; EMC1 (BioGRID) [PMID 33957083]; EMC10 (BioGRID) [PMID 33957083]; EMC2 (BioGRID) [PMID 33957083]; EMC3 (BioGRID) [PMID 33957083]; EMC4 (BioGRID) [PMID 33957083]; EMC6 (BioGRID) [PMID 33957083]; EMC7 (BioGRID) [PMID 33957083]; EMC8 (BioGRID) [PMID 33957083]; EMC9 (BioGRID) [PMID 33957083]; EMD (BioGRID) [PMID 33957083].
DNAJC25 interacts with ESYT1 (BioGRID) [PMID 33957083]; ESYT2 (BioGRID) [PMID 33957083]; EXT2 (BioGRID) [PMID 33957083]; FADS2 (BioGRID) [PMID 33957083]; FAM177A1 (BioGRID) [PMID 33957083]; FAR1 (BioGRID) [PMID 33957083]; FKBP8 (BioGRID) [PMID 33957083]; FNDC3A (BioGRID) [PMID 33957083]; FRAS1 (BioGRID) [PMID 33957083]; GANAB (BioGRID) [PMID 33957083]; GJA1 (BioGRID) [PMID 33957083]; GLG1 (BioGRID) [PMID 33957083]; GOLGA3 (BioGRID) [PMID 33957083]; GOSR2 (BioGRID) [PMID 33957083]; GPAT3 (BioGRID) [PMID 33957083]; GPAT4 (BioGRID) [PMID 33957083]; GPR89A (BioGRID) [PMID 33957083]; GPR89B (BioGRID) [PMID 33957083]; GRAMD1A (BioGRID) [PMID 33957083]; GRAMD1B (BioGRID) [PMID 33957083]; HADHA (BioGRID) [PMID 33957083]; HADHB (BioGRID) [PMID 33957083]; HAX1 (BioGRID) [PMID 33957083]; HLA-A (BioGRID) [PMID 33957083]; HLA-C (BioGRID) [PMID 33957083].
DNAJC25 interacts with HM13 (BioGRID) [PMID 33957083]; HMOX2 (BioGRID) [PMID 33957083]; HNRNPM (BioGRID) [PMID 33957083]; HSPA5 (BioGRID) [PMID 33961781]; IGF2R (BioGRID) [PMID 33957083]; IMMT (BioGRID) [PMID 33957083]; INF2 (BioGRID) [PMID 33957083]; INSR (BioGRID) [PMID 33961781]; ITGB1 (BioGRID) [PMID 33957083]; ITPR1 (BioGRID) [PMID 33957083]; ITPR2 (BioGRID) [PMID 33957083]; ITPR3 (BioGRID) [PMID 33957083]; JPH1 (BioGRID) [PMID 33957083]; KTN1 (BioGRID) [PMID 33957083]; LBR (BioGRID) [PMID 33957083]; LEMD3 (BioGRID) [PMID 33957083]; LGALS3BP (BioGRID) [PMID 33957083]; LINGO1 (BioGRID) [PMID 33961781]; LMAN1 (BioGRID) [PMID 33957083]; LMNA (BioGRID) [PMID 33957083]; LMNB1 (BioGRID) [PMID 33957083]; LMNB2 (BioGRID) [PMID 33957083]; LNPEP (BioGRID) [PMID 33957083]; LNPK (BioGRID) [PMID 33957083]; LRIG2 (BioGRID) [PMID 33957083].
DNAJC25 interacts with LRRC59 (BioGRID) [PMID 33957083]; LSG1 (BioGRID) [PMID 33957083]; MACO1 (BioGRID) [PMID 33957083]; MAGT1 (BioGRID) [PMID 33957083]; MBOAT7 (BioGRID) [PMID 33957083]; MIA3 (BioGRID) [PMID 33957083]; MLEC (BioGRID) [PMID 33957083]; MMGT1 (BioGRID) [PMID 33957083]; MOGS (BioGRID) [PMID 33957083]; MOSPD2 (BioGRID) [PMID 33957083]; MTDH (BioGRID) [PMID 33957083]; MXRA7 (BioGRID) [PMID 33957083]; NBAS (BioGRID) [PMID 33957083]; NCL (BioGRID) [PMID 33957083]; NDC1 (BioGRID) [PMID 33957083]; NDUFA9 (BioGRID) [PMID 33957083]; NOP56 (BioGRID) [PMID 33957083]; NOTCH2 (BioGRID) [PMID 33957083]; NPM1 (BioGRID) [PMID 33957083]; NSDHL (BioGRID) [PMID 33957083]; NUP155 (BioGRID) [PMID 33957083]; NUP210 (BioGRID) [PMID 33957083]; OS9 (BioGRID) [PMID 33957083]; OSBPL8 (BioGRID) [PMID 33957083]; P4HB (BioGRID) [PMID 33957083].
DNAJC25 interacts with PBXIP1 (BioGRID) [PMID 33957083]; PDCL (BioGRID) [PMID 33961781]; PDE3B (BioGRID) [PMID 33957083]; PDIA4 (BioGRID) [PMID 33957083]; PDZD8 (BioGRID) [PMID 33957083]; PGRMC1 (BioGRID) [PMID 33957083]; PGRMC2 (BioGRID) [PMID 33957083]; PIGU (BioGRID) [PMID 33957083]; PKMYT1 (BioGRID) [PMID 33957083]; PLD3 (BioGRID) [PMID 33957083]; PLOD1 (BioGRID) [PMID 33957083]; PLXNB2 (BioGRID) [PMID 33957083]; POR (BioGRID) [PMID 33957083]; PPM1G (BioGRID) [PMID 33957083]; PPP1R15B (BioGRID) [PMID 33957083]; PPP6R1 (BioGRID) [PMID 33957083]; PRDX4 (BioGRID) [PMID 33957083]; PREB (BioGRID) [PMID 33957083]; PTDSS1 (BioGRID) [PMID 33957083]; PTPN1 (BioGRID) [PMID 33957083]; PTPN2 (BioGRID) [PMID 33957083]; PTRH2 (BioGRID) [PMID 33957083]; RAB29 (BioGRID) [PMID 33957083]; RAB3GAP1 (BioGRID) [PMID 33957083]; RAB3GAP2 (BioGRID) [PMID 33957083].
DNAJC25 interacts with RAB7A (BioGRID) [PMID 33957083]; RABL3 (BioGRID) [PMID 33957083]; RAMP2 (BioGRID) [PMID 33961781]; RANGAP1 (BioGRID) [PMID 33957083]; RARA (BioGRID) [PMID 33957083]; RBM45 (BioGRID) [PMID 33961781]; RCN2 (BioGRID) [PMID 33957083]; REEP4 (BioGRID) [PMID 33957083]; RETREG1 (BioGRID) [PMID 33957083]; RINT1 (BioGRID) [PMID 33957083]; ROR2 (BioGRID) [PMID 33957083]; RPL10A (BioGRID) [PMID 33957083]; RPL13A (BioGRID) [PMID 33957083]; RPL14 (BioGRID) [PMID 33957083]; RPL15 (BioGRID) [PMID 33957083]; RPL18 (BioGRID) [PMID 33957083]; RPL27 (BioGRID) [PMID 33957083]; RPL3 (BioGRID) [PMID 33957083]; RPL34 (BioGRID) [PMID 33957083]; RPL4 (BioGRID) [PMID 33957083]; RPL5 (BioGRID) [PMID 33957083]; RPL6 (BioGRID) [PMID 33957083]; RPL7 (BioGRID) [PMID 33957083]; RPL7A (BioGRID) [PMID 33957083]; RPL8 (BioGRID) [PMID 33957083].
DNAJC25 interacts with RPL9 (BioGRID) [PMID 33957083]; RPL9P7 (BioGRID) [PMID 33957083]; RPL9P8 (BioGRID) [PMID 33957083]; RPLP0 (BioGRID) [PMID 33957083]; RPLP2 (BioGRID) [PMID 33957083]; RPN1 (BioGRID) [PMID 33957083, 34079125]; RPS29 (BioGRID) [PMID 33957083]; RRBP1 (BioGRID) [PMID 33957083]; RTN4 (BioGRID) [PMID 33957083]; SCD (BioGRID) [PMID 33957083]; SCD5 (BioGRID) [PMID 33957083]; SCFD1 (BioGRID) [PMID 33957083]; SCFD2 (BioGRID) [PMID 33957083]; SEC22B (BioGRID) [PMID 33957083]; SEC61B (BioGRID) [PMID 33957083]; SEC63 (BioGRID) [PMID 33957083]; SEMA4D (BioGRID) [PMID 33961781]; SEMA6A (BioGRID) [PMID 33957083]; SENP2 (BioGRID) [PMID 33957083]; SIRT1 (BioGRID) [PMID 33957083]; SLC12A2 (BioGRID) [PMID 33957083]; SLC33A1 (BioGRID) [PMID 33957083]; SLC4A7 (BioGRID) [PMID 33957083]; SLMAP (BioGRID) [PMID 33957083]; SMCR8 (BioGRID) [PMID 33957083].
DNAJC25 interacts with SMPD4 (BioGRID) [PMID 33957083]; SNAP47 (BioGRID) [PMID 33957083]; SND1 (BioGRID) [PMID 33957083]; SNX19 (BioGRID) [PMID 33957083]; SOAT1 (BioGRID) [PMID 33957083]; SPART (BioGRID) [PMID 33957083]; SPCS3 (BioGRID) [PMID 33957083]; SPTLC1 (BioGRID) [PMID 33957083]; SRPRA (BioGRID) [PMID 33957083]; SRPRB (BioGRID) [PMID 33957083]; SRRM2 (BioGRID) [PMID 33957083]; SSR1 (BioGRID) [PMID 33957083]; ST7 (BioGRID) [PMID 33957083]; STBD1 (BioGRID) [PMID 33957083]; STIM1 (BioGRID) [PMID 33957083]; STIM2 (BioGRID) [PMID 33957083]; STT3B (BioGRID) [PMID 33957083]; STX18 (BioGRID) [PMID 33957083]; STX5 (BioGRID) [PMID 33957083]; STX8 (BioGRID) [PMID 33957083]; SUCO (BioGRID) [PMID 33957083]; SUN1 (BioGRID) [PMID 33957083]; SUN2 (BioGRID) [PMID 33957083]; SURF4 (BioGRID) [PMID 33957083]; SUSD1 (BioGRID) [PMID 33961781].
DNAJC25 interacts with SYNE1 (BioGRID) [PMID 33957083]; SYNE2 (BioGRID) [PMID 33957083]; SYNE3 (BioGRID) [PMID 33957083]; TACC1 (BioGRID) [PMID 33957083]; TAPT1 (BioGRID) [PMID 33957083]; TEX2 (BioGRID) [PMID 33957083]; TEX264 (BioGRID) [PMID 33957083]; TFRC (BioGRID) [PMID 33957083]; THEM6 (BioGRID) [PMID 33957083]; TMED2 (BioGRID) [PMID 33957083]; TMEM131 (BioGRID) [PMID 33957083]; TMEM131L (BioGRID) [PMID 33957083]; TMEM199 (BioGRID) [PMID 33957083]; TMEM201 (BioGRID) [PMID 33957083]; TMEM209 (BioGRID) [PMID 33957083]; TMPO (BioGRID) [PMID 33957083]; TMX1 (BioGRID) [PMID 33957083]; TMX3 (BioGRID) [PMID 33957083]; TOR1AIP1 (BioGRID) [PMID 33957083]; TOR1AIP2 (BioGRID) [PMID 33957083]; TRIM13 (BioGRID) [PMID 33957083]; TTC13 (BioGRID) [PMID 33957083]; TTC17 (BioGRID) [PMID 33957083]; TUBB6 (BioGRID) [PMID 33957083]; TXNDC15 (BioGRID) [PMID 33961781].
DNAJC25 interacts with UBE2G2 (BioGRID) [PMID 33957083]; UBE2J1 (BioGRID) [PMID 33957083]; UBXN4 (BioGRID) [PMID 33957083]; UBXN8 (BioGRID) [PMID 33957083]; UGGT1 (BioGRID) [PMID 33957083]; USE1 (BioGRID) [PMID 33957083]; VANGL1 (BioGRID) [PMID 33957083]; VANGL2 (BioGRID) [PMID 33957083]; VAPA (BioGRID) [PMID 33957083]; VAPB (BioGRID) [PMID 33957083]; VEZT (BioGRID) [PMID 33957083]; VPS13A (BioGRID) [PMID 33957083]; VPS13B (BioGRID) [PMID 33957083]; VRK2 (BioGRID) [PMID 33957083]; WDR41 (BioGRID) [PMID 33957083]; WFS1 (BioGRID) [PMID 33957083]; YBX2 (BioGRID) [PMID 33961781]; YKT6 (BioGRID) [PMID 33957083]; YME1L1 (BioGRID) [PMID 33957083]; ZC3HAV1 (BioGRID) [PMID 33957083]; ZRANB2 (BioGRID) [PMID 33957083].